Disease: autosomal dominant intellectual developmental disorder 47
Species: Saccharomyces cerevisiae S288C
Database: Alliance of Genome Resources disease annotations
Description: An autosomal dominant intellectual developmental disorder that has material basis in heterozygous mutation in the STAG1 gene on chromosome 3q22.
Identifier: DOID:0080238
Synonyms: autosomal dominant mental retardation 47; INTELLECTUAL DISABILITY, AUTOSOMAL DOMINANT 47; MRD47; STAG1-RELATED CONDITION
Parent terms: is a autosomal dominant intellectual developmental disorder
Evidence codes: IEA electronic annotation

Associated genes (1):
- IRR1 (cohesin subunit IRR1): implicated via orthology, IEA based on STAG1 (Hsa)
